Gene list: arvcf
Organism: Homo sapiens
Source: Harmonizome dataset GeneRIF Biological Term Annotations
Set type: biological term
Association: gene-biological term associations from literature-supported statements describing functions of genes
Measurement: association by literature curation
armadillo repeat gene deleted in velocardiofacial syndrome. Armadillo Repeat gene deleted in Velo-Cardio-Facial syndrome (ARVCF) is a member of the catenin family. This family plays an important role in the formation of adherens junction complexes, which are thought to facilitate communication between the inside and outside environments of a cell. The ARVCF gene was isolated in the search for the genetic defect responsible for the autosomal dominant Velo-Cardio-Facial syndrome (VCFS), a relatively common human disorder with phenotypic features including cleft palate, conotruncal heart defects and facial dysmorphology. The ARVCF gene encodes a protein containing two motifs, a coiled coil domain in the N-terminus and a 10 armadillo repeat sequence in the midregion. Since these sequences can facilitate protein-protein interactions ARVCF is thought to function in a protein complex. In addition, ARVCF contains a predicted nuclear-targeting sequence suggesting that it may have a function as a nuclear protein. [provided by RefSeq, Jun 2010] (NCBI Entrez Gene Database, 421)

Genes (11):
- COMT (catechol-O-methyltransferase)
- IL4 (interleukin 4)
- CRY1 (cryptochrome circadian regulator 1)
- ERBIN (erbb2 interacting protein)
- TXNRD2 (thioredoxin reductase 2)
- DDX5 (DEAD-box helicase 5)
- HNRNPH2 (heterogeneous nuclear ribonucleoprotein H2)
- RNASEL (ribonuclease L)
- SRSF1 (serine and arginine rich splicing factor 1)
- ARVCF (ARVCF delta catenin family member)
- LEPR (leptin receptor)
